GO0022891 substrate specific transmembrane transporter activity
Mus musculus, miEAA, miRWalk GO mature

microRNAs (6):
mmu-miR-340-5p, mmu-miR-26a-5p, mmu-miR-15a-5p, mmu-miR-758-3p, mmu-let-7b-5p, mmu-miR-541-5p
